beta-alanine transmembrane transporter activity
Homo sapiens, Gene Ontology annotations

Enables the transfer of beta-alanine from one side of a membrane to the other. Beta-alanine is 3-aminopropanoic acid.

Identifier: GO:0001761
Parent terms: is a neutral L-amino acid transmembrane transporter activity; is a carboxylic acid transmembrane transporter activity
Aspect: molecular function
Evidence codes: IBA biological aspect of ancestor; IDA direct assay; IEA electronic annotation

Genes annotated directly (2):
- SLC6A14 (solute carrier family 6 member 14): enables, IDA PMID:18599538; IBA
- SLC6A6 (solute carrier family 6 member 6): enables, IDA PMID:41269860; IEA
